Organism: Drosophila melanogaster
Source: FlyEnrichr library GO Biological Process GeneRIF Predicted zscore
Set type: genes predicted for the term from their co-expression with genes already linked to it

Genes (12):
Marcal1, nito, Nup154, Mcm2, CoRest, Cenp-C, elg1, PolD1, feo, Sas-4, mu2, rig

Set: regulation of centromere complex assembly (GO:0090230)
